Organism: Sus scrofa
Source: Gene Ontology annotations
Aspect: biological process
Evidence codes: IEA electronic annotation

Genes annotated directly (1):
- FAM20A (FAM20A golgi associated secretory pathway pseudokinase): involved in, IEA

GO term: tooth eruption
The tooth development process in which the teeth enter the mouth and become visible.
Identifier: GO:0044691
Parent terms: is a animal gross anatomical part developmental process; part of odontogenesis
